dolichyl pyrophosphate Glc1Man9GlcNAc2 alpha-1,3-glucosyltransferase activity
Schizosaccharomyces pombe, Gene Ontology annotations

Catalysis of the addition of the second glucose residue to the lipid-linked oligosaccharide precursor for N-linked glycosylation; the transfer of glucose from dolichyl phosphate glucose (Dol-P-Glc) on to the lipid-linked oligosaccharide Glc(1)Man(9)GlcNAc(2)-PP-Dol.

Identifier: GO:0042283
Synonyms: dolichyl-P-Glc:Glc1Man9GlcNAc2-PP-dolichyl glucosyltransferase activity
Parent terms: is a dolichyl-phosphate-glucose-glycolipid alpha-glucosyltransferase activity
Aspect: molecular function
Evidence codes: IBA biological aspect of ancestor; IEA electronic annotation; ISS sequence or structural similarity

Genes annotated directly (1):
- alg8 (dolichyl glucosyltransferase Alg8): enables, IEA; ISS; IBA
